Transcription factor: ARNTL2 (basic helix-loop-helix ARNT like 2)
Species: Homo sapiens
Database: ChEA3 tissue library, colon
Content: genes co-expressed with the factor in samples of this tissue

Co-expressed genes (300):
KIF11, OSBPL3, CCT6A, ANLN, IPO7, CUL1, FAM169A, LMBR1, BAZ1B, TXNRD3, DBF4, PHKA1, DLGAP5, PFN2, UBE3C, GTF2I, PKP4, NUP205, CSE1L, FYTTD1, VMA21, CBFB, CKAP2, GMPS, NCAPG2,
DNM1L, USP1, LRP8, GLS2, CKAP5, ZNF146, NOC3L, TNPO1, MSH2, WDHD1, EXOC5, C1orf216, DPY19L1, DNA2, XRN2, KIF4A, UBA2, CHEK1, SMC4, UTP14A, ZNF367, VKORC1L1, ANKIB1, HMMR, EPHX4,
CPSF2, CDC27, BMP7, FZD6, DDX21, CENPE, CENPI, NCAPD3, TM7SF3, BUB1, RACGAP1, TOPBP1, RPL7L1, SMKR1, CENPA, PPA1, STT3B, ZNF286A, TCF19, RYK, PUS7, DBIL5P, ICMT, PSMC2, STOX1,
TEAD4, WDR36, TRIP6, RP11-423H2.1, ZNRF3, CD109, AIF1L, EIF1AX, TNPO3, SLC1A5, PLXNA1, PTPRU, SUPT16H, PTDSS1, SLBP, AXIN2, ABCE1, DDX50, EIF2AK4, TCAF1, ECT2, CDCA7L, RFC1, XPOT, ASPM,
NEDD1, OXR1, RINT1, PLEKHA8, DEK, XPO1, CEP55, ERCC6L, NUP133, PCGF6, HIP1, CBX3, KIF15, KIF14, DCLRE1A, TMPO, NUP160, CEP78, AURKA, BTF3L4P2, CDCA4, NAP1L1, YEATS2, RAN, GNPNAT1,
THAP12, CTDSPL, ABCF2, RRM1, PRC1, EIF2S1, PHTF1, TTK, HSF2BP, ZNF770, YEATS4, DENR, PHTF2, YAP1, PLK4, GTF2IP5, RCBTB1, PGAM5, PAFAH1B2, ATP13A3, RRP1B, ANAPC1, BAMBI, KNL1, ETF1,
TOP2A, GATC, SGO2, CENPF, PGM2, GPR180, RP11-73M18.2, SAPCD2, C4orf46, ARHGAP11A, DYNC1LI1, RBBP8, NUSAP1, RPS4X, TFAM, MTPN, CCZ1, PDS5A, EIF4B, SMARCAD1, CAMSAP1, CAMK2N2, SET, MATCAP2, LL0XNC01-131B10.2,
GEMIN5, NEMP1, EDAR, CEBPZ, AC004967.7, NCAPG, SLC39A6, IARS1, PIGW, MATR3, SPTBN2, RP11-424C20.2, XPO5, NCAPD2, HLCS, XRCC5, COPRS, CDK1, TTC27, TGFBRAP1, UHRF1, RPL4, LSM11, H2BC12, PFKM,
PALS2, SMIM13, GTF2IRD1, LRRC37A16P, PSMC6, PMPCB, XXYLT1, STARD7, NOTUM, MCM6, BLTP2, RPL22L1, CAPRIN1, FANCM, DEPDC1B, ARPP19, SND1, NAA15, SMC3, IPO5, BIRC5, CDC7, PARPBP, DHX9, KIF2C,
CKAP2L, PBK, DNAJC9, ERH, TANC1, GPC1, BRD7, RPE, POGLUT3, CUL4A, POLR2B, FBXO45, SNW1, NEU3, RCN1, TMIE, KIF23, STAG1, TXLNG, RP11-1378G18.1, RP1-95L4.4, TMED8, NUP50, SLC7A6, RBM27,
TXLNA, ZNF670, NMD3, RPL6, SSB, TFDP1, EFTUD2, PGBD1, INTS13, DHX33, TCFL5, LRRC58, H2AC12, CDC25C, TSN, CBX8, CAND1, DDIAS, USP13, DCTN4, AP3M2, NUP107, PPIAL4C, MCM4, CCT2,
DNAJC2, SUZ12, ZC3H11B, RP11-155G14.5, IMPDH2, CCT4, CCDC187, PTPN11, EPOP, TMEM64, SHCBP1, TRIM37, JAG2, EARS2, POLR2M, CTD-2021K4.1, DESI2, CFAP97, GNAT3, MEMO1P1, H1-2, PAQR4, PTK7, LRPPRC, PAXIP1
